Organism: Homo sapiens
Source: Harmonizome dataset HuGE Navigator Gene-Phenotype Associations
Set type: phenotype
Association: gene-phenotype associations by automated GWAS curation
Measurement: genetic association by text-mining

Genes (19):
F2, HLA-B, SLC40A1, SDC4, ESR2, MCCD1, LTA, HFE, F13A1, NFKBIL1, NRP1, F5, ATP6V1G2, MMP12, ESR1, TNF, HLA-DRB1, LST1, DDX39B

Gene set: Varicose Ulcer
